Therapeutic Target Database, literature-reported target

Drugs by highest clinical status
Investigative: N-Acetylmethionine (inhibitor); Hexadecanal (inhibitor); Heptane-1,2,3-Triol (inhibitor); Heptyl 1-Thiohexopyranoside (inhibitor); B-2-Octylglucoside (inhibitor); (Hydroxyethyloxy)Tri(Ethyloxy)Octane (inhibitor); B-Nonylglucoside (inhibitor); Hexadecanoic acid (inhibitor); NSC-88915 (inhibitor); Lauryl Dimethylamine-N-Oxide (inhibitor); Beta-D-Mannose (inhibitor); Phosphonothreonine (inhibitor); L-serine-O-phosphate (inhibitor); B-Octylglucoside (inhibitor); Alpha-D-Mannose (inhibitor)

Function: Required for photoreceptor cell viability after birth. Light-induced isomerization of the chromophore 11-cis-retinal to all-trans-retinal triggers a conformational change that activates signaling via G-proteins. Subsequent receptor phosphorylation mediates displacement of the bound G-protein alpha subunit by the arrestin SAG and terminates signaling. Photoreceptor required for image-forming vision at low light intensity.
Class: GPCR rhodopsin
Synonyms: Opsin-2; OPN2
Gene: RHO
Target: Rhodopsin (RHO)
